# cellular response to chemical stimulus

Organism: Candida albicans SC5314
Source: Gene Ontology annotations
Aspect: biological process
Further genes annotated only to more specific terms: 488
Evidence codes: IEP expression pattern; IMP mutant phenotype

Any process that results in a change in state or activity of a cell (in terms of movement, secretion, enzyme production, gene expression, etc.) as a result of a chemical stimulus.

Genes annotated directly (28):
- ACE2 (DNA-binding transcription factor): acts upstream of or within, IMP PMID:16998073
- BNI1 (formin): acts upstream of or within, IMP PMID:15914538
- CHO1 (CDP-diacylglycerol-serine O-phosphatidyltransferase): acts upstream of or within, IMP PMID:20132453
- CPH2 (Cph2p): acts upstream of or within, IMP PMID:22365851
- CYR1 (adenylate cyclase): acts upstream of or within, IMP PMID:21124988
- EFG1 (KilA-N domain-containing central transcriptional regulator EFG1): acts upstream of or within, IMP PMID:18547332
- ERG1 (squalene monooxygenase): acts upstream of or within, IMP PMID:16246085
- FLO8 (Flo8p): acts upstream of or within, IMP PMID:22621896
- GPR1 (Gpr1p): acts upstream of or within, IMP PMID:27941860; IMP PMID:15667329
- HAP5 (Hap5p): acts upstream of or within, IMP PMID:22365851
- HMS1 (Hms1p): acts upstream of or within, IMP PMID:22365851
- HOF1 (formin-binding protein): acts upstream of or within, IMP PMID:31940254
- IPT1 (inositolphosphotransferase): acts upstream of or within, IMP PMID:16246085
- MCA1 (Ca(2+)-dependent cysteine protease): acts upstream of or within, IEP PMID:19364863
- MDS3 (Mds3p): acts upstream of or within, IMP PMID:20457806
- PCL1 (Pcl1p): acts upstream of or within, IMP PMID:22365851
- PGA26 (Pga26p): acts upstream of or within, IMP PMID:21439008
- PHO85 (cyclin-dependent serine/threonine-protein kinase): acts upstream of or within, IMP PMID:22365851
- PLD1 (phospholipase D): acts upstream of or within, IMP PMID:12384374
- PSD1 (phosphatidylserine decarboxylase 1): acts upstream of or within, IMP PMID:20132453
- RAD53 (serine/threonine/tyrosine protein kinase): acts upstream of or within, IMP PMID:17182857
- RHB1 (putative GTPase): acts upstream of or within, IMP PMID:19095072
- SCH9 (serine/threonine protein kinase): acts upstream of or within, IMP PMID:21335533
- SIT4 (type 2A-related serine/threonine-protein phosphatase): acts upstream of or within, IMP PMID:20457806
- STP2 (Stp2p): acts upstream of or within, IMP PMID:22365851
- SUR7 (Sur7p): acts upstream of or within, IMP PMID:18799621
- TPK1 (cAMP-dependent protein kinase catalytic subunit TPK1): acts upstream of or within, IMP PMID:21335533
- TSC2 (Tsc2p): acts upstream of or within, IMP PMID:19095072

Identifier: GO:0070887
Parent terms: is a response to chemical; is a cellular response to stimulus
Child terms with annotated genes: cellular response to nutrient (13); cellular response to hormone stimulus (4); cellular response to chemical stress (129); cellular response to acid chemical (4); cellular response to arsenic-containing substance (1); cellular response to metal ion (56); cellular response to lipid (10); cellular response to pheromone (17); cellular response to oxygen levels (3); cellular response to xenobiotic stimulus (319); cellular response to toxic substance (23); cellular response to nitrogen compound (2); cellular response to oxygen-containing compound (57); cellular response to fluoride (1)
